Gene list: Atrial Tachycardia
Species: Homo sapiens
Database: Harmonizome dataset DisGeNET Gene-Phenotype Associations
Link: https://www.disgenet.org/browser/0/1/0/C0546959
Set type: phenotype
Association: gene-phenotype associations curated from genetic association studies
Measurement: genetic association by data aggregation from genome-wide association and other genetic association studies

Genes (7):
- SLC30A1 (solute carrier family 30 member 1)
- TM7SF2 (transmembrane 7 superfamily member 2)
- IL6 (interleukin 6)
- PITX2 (paired like homeodomain 2)
- SCN5A (sodium voltage-gated channel alpha subunit 5)
- ANGPT1 (angiopoietin 1)
- ALB (albumin)
